# tRNA-dihydrouridine20a synthase activity

Organism: Xenopus laevis
Source: Gene Ontology annotations
Aspect: molecular function
Evidence codes: IEA electronic annotation

Catalysis of the reaction: a 5,6-dihydrouracil20a in tRNA + NAD(P) = H+ + a uracil20a in tRNA + NAD(P)H.

Genes annotated directly (1):
- dus4l.L (dihydrouridine synthase 4-like L homeolog): enables, IEA

Identifier: GO:0102266
Parent terms: is a tRNA dihydrouridine synthase activity
